GO term: chromatin
Organism: Mus musculus
Source: Gene Ontology annotations
Aspect: cellular component
Evidence codes: IBA biological aspect of ancestor; IC inferred by curator; IDA direct assay; IEA electronic annotation; IMP mutant phenotype; ISO sequence orthology; ISS sequence or structural similarity; NAS non-traceable author statement
The ordered and organized complex of DNA, protein, and sometimes RNA, that forms the chromosome.
Identifier: GO:0000785
Parent terms: is a cellular anatomical structure; part of chromosome
Child terms with annotated genes: histone acetyltransferase complex (90); nucleosome (101); euchromatin (75); heterochromatin (117); perichromatin fibrils (8); nucleolar chromatin (1); Swi5-Sfr1 complex (2); HULC complex (4); Set3 complex (2); FACT complex (4); CENP-A containing chromatin (13); Rpd3L-Expanded complex (2); SWI/SNF superfamily-type complex (94); Sin3-type complex (22)

Genes annotated directly (186):
- 1700013H16Rik: located in, IDA (part of spermatocyte) PMID:21451147; IDA (part of oocyte) PMID:21451147
- Actb: located in, NAS PMID:12192000; NAS PMID:29374058
- Actl6a: located in, NAS PMID:12192000; NAS PMID:29374058
- Actl6b: located in, NAS PMID:12192000; NAS PMID:29374058
- Ankrd11: is active in, IDA PMID:25413698; IDA PMID:25556659
- Ankrd31: located in, IMP PMID:31000436; IMP PMID:31003867
- Arid1a: located in, NAS PMID:12192000; IDA PMID:23129809; ISO
- Arid2: located in, NAS PMID:12192000
- Ascl5: located in, IDA PMID:30426815
- Asf1a: is active in, IBA; ISO | located in, IEA; ISO
- Asf1b: is active in, IBA | located in, IDA PMID:12842904; IEA; ISO
- Banf1: is active in, ISO | located in, ISS; IEA; ISO
- Basp1 (brain abundant, membrane attached signal protein 1): located in, IDA PMID:19050011
- Bcl7a: located in, NAS PMID:12192000; NAS PMID:29374058
- Bcl7b: located in, NAS PMID:12192000; NAS PMID:29374058
- Bcl7c: located in, NAS PMID:12192000; NAS PMID:29374058
- Bend2: is active in, IDA PMID:35613276
- Bicra: located in, NAS PMID:29374058
- Bicral: located in, NAS PMID:29374058
- Bnc2 (basonuclin zinc finger protein 2): located in, IDA PMID:15081112
- Brd2: is active in, IBA; ISO
- Brd3 (bromodomain containing 3): is active in, IBA; IEA; ISO
- Brd4: is active in, IBA | located in, IDA (part of epiblast cell) PMID:16339075
- Brd7: located in, NAS PMID:12192000
- Brd9: located in, NAS PMID:29374058
- Calcoco1: located in, IDA PMID:15383530
- Capn2: located in, IDA PMID:18415939
- Cbx1: located in, IDA PMID:16880268; ISO
- Cbx3: located in, IDA PMID:16880268; ISO
- Cdca5: is active in, IBA | located in, IDA PMID:21111234; IDA PMID:23920377
- Cebpb: located in, IDA PMID:15187136
- Chek1: located in, IDA PMID:18243098
- Cited2 (Cbp/p300-interacting transactivator, with Glu/Asp-rich carboxy-terminal domain, 2): located in, IDA PMID:17932483
- Creb1: is active in, IDA (part of hepatocyte) PMID:34914893 | located in, IDA PMID:16427017; IMP PMID:20876357; IDA (part of T cell) PMID:23729669; ISO; 1 more
- Crebbp: located in, IDA PMID:15187136; IDA PMID:16427017; ISO
- Crx: located in, ISS (part of retina)
- Csnk2b: is active in, IEA; ISO | located in, ISO
- Dlx5: located in, IDA PMID:20843790
- Dpf1: located in, NAS PMID:12192000
- Dpf2: located in, NAS PMID:12192000; IEA; ISO
- Dpf3: located in, NAS PMID:12192000
- Dppa3: is active in, IBA | located in, IDA PMID:35541912
- E2f1: located in, IDA (part of peritoneal macrophage) PMID:12007404; IEA; ISO
- E2f4: located in, IDA (part of peritoneal macrophage) PMID:12007404; IEA; ISO
- Ehmt1: is active in, IDA PMID:24196706; IBA
- Ehmt2: is active in, IBA; ISO | located in, IEA; ISO PMID:19144645
- Eme1: located in, IDA PMID:18692478
- Eomes: is active in, IBA | located in, IDA PMID:22164283
- Ep300: is active in, IEA; ISO | located in, ISO
- Esr1: is active in, IBA; ISO | located in, IEA; ISO
- Etv3: located in, IDA (part of peritoneal macrophage) PMID:12007404
- Fam111a: is active in, IBA | located in, ISS; ISO
- Fiz1: located in, IDA (part of outer nuclear layer of retina; part of retinal cone cell; part of outer nuclear layer of retina; part of retinal rod cell; part of inner nuclear layer of retina) PMID:18854042; ISS (part of retina)
- Foxo1: is active in, IDA (part of hepatocyte) PMID:34914893
- Gata4: located in, IDA PMID:21029371
- Gata5: located in, IDA (coincident with SO:0000170) PMID:21633169
- Glyr1: is active in, IBA; ISO
- H1f7: located in, IDA PMID:15710904; IDA PMID:25675407
- H2ax: located in, IDA PMID:11934988; IDA PMID:15657431; IDA (part of spermatocyte) PMID:17696610; IDA (part of spermatocyte) PMID:18283110; 2 more
- Hdac1: located in, IDA PMID:21093383; ISO; IEA
- Hdac2: located in, IDA (part of peritoneal macrophage) PMID:12007404; IDA PMID:18754010; ISO; IEA
- Hdac3: is active in, IDA PMID:25556659 | located in, ISO
- Hdac5: located in, IDA (part of peritoneal macrophage) PMID:12007404
- Hic1: located in, IDA PMID:16269335
- Hira: is active in, IBA | located in, IDA (part of sperm) PMID:15922569; IEA; ISO
- Hmgb2: located in, IDA PMID:23495099
- Hnf4a (hepatic nuclear factor 4, alpha): located in, IC PMID:27471003
- Isl1: located in, IDA PMID:18539116
- Jun: is active in, IEA; ISO | located in, ISO; IEA
- Kat5: is active in, IEA; ISO | located in, ISO; IEA
- Kdm1a: is active in, IBA; ISO | located in, IDA PMID:20833138; ISO; IEA
- Kdm2a: located in, IDA (part of fibroblast) PMID:20417597; IDA PMID:32584788
- Kdm4c: is active in, IBA | located in, ISO; IEA
- Kif22: located in, IDA PMID:11884614
- Klhdc3: located in, IDA PMID:12606021; ISS; IEA; ISO
- Lhx3: located in, IDA PMID:18539116
- Mad2l2: located in, NAS PMID:29656893
- Mael: located in, IDA PMID:16787967
- Maged1: located in, IDA PMID:20300063
- Mau2: is active in, IBA | located in, IDA PMID:23920377; ISS; IEA; ISO
- Mbd1: located in, IDA PMID:9774669; ISO
- Mbd2: located in, IDA PMID:9774669; ISO; IEA
- Mbd3: located in, IDA PMID:9774669; IEA
- Mbd4: located in, IDA PMID:9774669
- Mef2a: located in, IDA PMID:20833138
- Mixl1: located in, IDA PMID:19038793; IDA PMID:19711456; IDA PMID:22164283; IDA PMID:22265737
- Mnx1 (motor neuron and pancreas homeobox 1): located in, IDA PMID:18539116
- Msh6: located in, IDA (part of lymphocyte; part of spleen) PMID:16618598
- Myc: is active in, ISO | located in, ISO
- Myocd: located in, IDA (coincident with SO:0001668; part of cardiac muscle cell) PMID:24068960
- Myod1: located in, IDA PMID:20833138
- Nanog: is active in, IDA PMID:23798425
- Ncoa3: is active in, ISO | located in, ISO
- Nelfe: is active in, IDA PMID:31399344; IEA; ISO
- Nfatc2: located in, IDA (coincident with SO:0001055) PMID:24161931
- Nfe2l2: located in, IDA PMID:20978343
- Nhlh2: located in, IDA PMID:18356286
- Nipbl (NIPBL cohesin loading factor): located in, IDA PMID:23920377
- Nmnat1: is active in, IDA PMID:32822587
- Nr0b2: located in, IEA; ISO PMID:27471003
- Nr1h4: located in, IC PMID:27471003; ISO PMID:27471003
- Nr4a1: located in, IDA PMID:30134173
- Nucks1: located in, IDA (coincident with SO:0000167) PMID:26205492; IEA; ISO
- Obi1: is active in, IBA | located in, ISS; ISO
- Oip5: is active in, IBA | located in, IEA; ISO PMID:17284516
- Orc2 (origin recognition complex, subunit 2): located in, IDA PMID:15983387
- Parp1: is active in, IDA PMID:20647423; ISO | located in, ISS; ISO
- Parpbp: is active in, IBA | located in, ISS; ISO
- Pawr: located in, IDA (coincident with SO:0000167) PMID:25472717
- Pax6: located in, IDA PMID:20592023; ISO; IEA
- Pbrm1: located in, NAS PMID:12192000
- Pbxip1 (pre B cell leukemia transcription factor interacting protein 1): located in, IDA (part of chondrocyte) PMID:30659184
- Pgr: is active in, IBA; IEA; ISO | located in, IC PMID:23536368
- Phf10: is active in, IBA | located in, NAS PMID:12192000
- Plcb1: located in, IDA PMID:19028838
- Plk1: located in, IDA PMID:22854038
- Plk2: located in, IDA PMID:22854038
- Plk3: located in, IDA PMID:22854038
- Polr1a: located in, ISO | part of, IEA
- Pou4f1: located in, IDA PMID:17196582; IDA PMID:20096094
- Pou5f1: is active in, IDA PMID:23798425 | located in, IDA PMID:23495099
- Ppard: located in, IDA (coincident with SO:0000167) PMID:20445066
- Ppargc1a: located in, ISO PMID:27471003
- Ppp1r10: is active in, IBA; IEA; ISO | located in, IDA PMID:20516061; ISO; IEA
- Prdm10: is active in, ISS; ISO | located in, ISO
- Prdm16: is active in, IDA PMID:24196706
- Prdm9 (PR domain containing 9): located in, IDA PMID:29478809
- Prkaa1: is active in, IDA PMID:32822587
- Rad18: located in, IDA PMID:15657431
- Rad21: located in, IDA PMID:23920377
- Rela (Rela proto-oncogene, NFKB subunit): is active in, ISO | located in, IDA (coincident with SO:0001669) PMID:25152367; ISO; IEA
- Rfx3: located in, IDA PMID:20413507; IEA; ISO
- Rhox5: located in, IC PMID:23536368
- Rif1: located in, IMP PMID:24735877
- Runx2: located in, IDA (part of dental pulp) PMID:17352693
- Runx3: located in, IDA (part of dental pulp) PMID:17352693
- Satb1: located in, IDA PMID:15851481; IEA
- Satb2: located in, IC PMID:15733084; IEA
- Scml2: located in, IDA (part of testis) PMID:25634095
- Setd3: located in, IDA PMID:21832073
- Setd5: located in, IDA PMID:27864380
- Sf3b1: located in, IDA PMID:20153721; IEA
- Shld1: located in, NAS PMID:29656893
- Shld2: located in, NAS PMID:29656893
- Shld3: located in, NAS PMID:29656893
- Sin3a: is active in, IBA | located in, ISO; IEA
- Sirt1: located in, IDA PMID:16269335; IEA; ISO
- Sirt6: is active in, IDA PMID:31399344; IEA; ISO | located in, ISS; ISO
- Sirt7: is active in, IBA | located in, IDA PMID:31226208; IEA; ISO
- Smarca1: is active in, IBA | located in, IDA PMID:22516202
- Smarca2: is active in, IBA | located in, NAS PMID:12192000; NAS PMID:29374058; ISO
- Smarca4: is active in, IBA | located in, NAS PMID:12192000; NAS PMID:29374058; IEA; ISO
- Smarcb1: located in, NAS PMID:12192000; ISO
- Smarcc1: located in, NAS PMID:12192000; NAS PMID:29374058
- Smarcc2: located in, NAS PMID:12192000
- Smarcd1: located in, NAS PMID:12192000; NAS PMID:29374058
- Smarcd2: located in, NAS PMID:12192000
- Smarcd3: located in, NAS PMID:12192000; IEA; ISO
- Smarce1: located in, NAS PMID:12192000
- Sox2: is active in, IDA PMID:23798425
- Sp1: located in, IDA PMID:21029371; ISO
- Spi1: located in, IDA PMID:15187136; IEA; ISO
- Spin1: is active in, IDA PMID:39294378
- Sprtn (SprT-like N-terminal domain): is active in, ISO | located in, ISS; IEA; ISO
- Srf: located in, IDA PMID:16427017
- Ss18: located in, NAS PMID:29374058
- Stag1: is active in, IBA | located in, IDA PMID:23920377; IEA; ISO
- Stag2 (STAG2 cohesin complex component): is active in, IBA | located in, IDA PMID:23920377; ISO
- Stat3: is active in, IDA (part of type B pancreatic cell; part of nucleus) PMID:19911006 | located in, ISO
- Stat6: located in, IDA PMID:15187136
- T: is active in, IBA | located in, IMP PMID:21632880; IDA PMID:22164283; ISO
- Tbx6: is active in, IBA | located in, IDA PMID:22164283
- Tmpo: located in, ISO PMID:17284516
- Tox4: is active in, IDA (part of hepatocyte) PMID:34914893; IDA PMID:35365735 | located in, ISS; ISO
- Trim28: located in, IDA PMID:11331580; IEA; ISO
- Trp53 (transformation related protein 53): is active in, IBA | located in, ISO; IEA; ISS (coincident with SO:0000167) PMID:30089260
- Ube2a (ubiquitin-conjugating enzyme E2A): located in, IDA (part of primary spermatocyte) PMID:15383616; IDA PMID:15657431
- Ube2b: located in, IDA (part of primary spermatocyte) PMID:15383616; IDA PMID:15657431
- Ubr2: located in, IDA PMID:20080676
- Ubr5: is active in, ISO | located in, ISO
- Uhrf1: is active in, ISO | located in, IDA PMID:14993289; IDA PMID:17994007; IEA; ISO
- Wapl (WAPL cohesin release factor): located in, IDA PMID:23920377; ISS; IEA; ISO
- Wdr43: located in, IDA PMID:31128943
- Yy1 (YY1 transcription factor): is active in, IDA PMID:37277640; IBA | located in, IDA (part of macrophage; coincident with SO:0000167; existence overlaps cellular response to reactive oxygen species) PMID:24675724
- Zbtb46: located in, IDA PMID:22851594
- Zfp143: is active in, IDA PMID:39708803; IBA

Genes annotated directly: located in, IEA (10):
- Baz1b (bromodomain adjacent to zinc finger domain, 1B)
- Gm20379 (predicted gene, 20379)
- Hmga1 (high mobility group AT-hook 1)
- Hmga2 (high mobility group AT-hook 2)
- Hmgn1 (high mobility group nucleosomal binding domain 1)
- Hmgn2 (high mobility group nucleosomal binding domain 2)
- Hmgn3 (high mobility group nucleosomal binding domain 3)
- Hmgn5 (high-mobility group nucleosome binding domain 5)
- Pole3 (polymerase (DNA directed), epsilon 3 (p17 subunit))
- Rsf1 (remodeling and spacing factor 1)

Genes annotated directly: is active in, ISO | located in, IEA; ISO (5):
- Tbp (TATA box binding protein)
- Rara (retinoic acid receptor, alpha)
- Rxra (retinoid X receptor alpha)
- H1f1 (H1.1 linker histone, cluster member)
- Ncoa1 (nuclear receptor coactivator 1)

Genes annotated directly: is active in, IBA | located in, ISO (11):
Chd5 Ncor1 Ncor2 Nr3c1 Pds5a Pds5b Rbl2 Tcf12 Tcf3 Tcf7l2 Trp73

Genes annotated directly: is active in, IBA (91):
Brdt, Nap1l2, Sin3b, Hnrnpab, Lef1, Chd8, Esrrb, Kdm5b, Kdm5c, Tbx2, Nr6a1, Prr3, Chd3, Nsd3, Kat6a, Pias2, Trim24, Esrra, Tspyl5, Hr, Rb1, Rad17, Tspyl1, Tbx3, Chd2,
Esr2, Tbx1, Baz2b, 4930402K13Rik, Smc2, Nap1l4, Rbl1, Nap1l3, Yy2, Esrrg, Trim66, Tbx18, Tspyl2, Smarcad1, Hnrnpdl, Kdm5a, Chd1, Chd4, Pias3, Hnrnpd, Tbx10, Pias4, Akirin2, Kdm5d, Cbx6,
Tbx20, Stag3, Nsd2, Akirin1, Tbx22, Tbx4, Mis18a, Nr3c2, Jarid2, Nsd1, Set, Trim33, Kdm3a, Tbx5, Uxt, Tbx15, Chd7, Vrtn, Tbx21, Kdm3b, Zfp42, Nap1l1, Kdm4d, Tcf7, Kdm4a,
Zmiz2, Tardbp, Zmiz1, Tbr1, Kat6b, Alkbh7, Chd6, Pias1, Mga, Jmjd1c, Tspyl4, Tcf7l1, Tbx19, Kdm4b, Kat7, Smarca5

Genes annotated directly: located in, ISO (52):
- 1700009N14Rik (RIKEN cDNA 1700009N14 gene)
- Aff1 (AF4/FMR2 family, member 1)
- Akap8 (A kinase anchor protein 8)
- Akap8l (A kinase anchor protein 8-like)
- Anp32a (acidic nuclear phosphoprotein 32 family member A)
- Atp1b4 (ATPase Na+/K+ transporting, beta 4 polypeptide)
- Casz1 (castor zinc finger 1)
- Cbx7 (chromobox 7)
- Cdk2ap1 (cyclin dependent kinase 2 associated protein 1)
- Cenpx (centromere protein X)
- Creb3l1 (cAMP responsive element binding protein 3-like 1)
- Creb3l2 (cAMP responsive element binding protein 3-like 2)
- Csnk2a2 (casein kinase 2, alpha prime polypeptide)
- Dntt (deoxynucleotidyltransferase, terminal)
- Faap20 (Fanconi anemia core complex associated protein 20)
- Fancb (Fanconi anemia, complementation group B)
- Fancc (Fanconi anemia, complementation group C)
- Fancf (Fanconi anemia, complementation group F)
- Foxd3 (forkhead box D3)
- Hnrnpa2b1 (heterogeneous nuclear ribonucleoprotein A2/B1)
- Id2 (inhibitor of DNA binding 2)
- Kat2a (K(lysine) acetyltransferase 2A)
- Klf1 (Kruppel-like transcription factor 1 (erythroid))
- Mre11a (MRE11A homolog A, double strand break repair nuclease)
- Muc1 (mucin 1, transmembrane)
- Mxd1 (MAX dimerization protein 1)
- Nasp (nuclear autoantigenic sperm protein (histone-binding))
- Nfatc1 (nuclear factor of activated T cells, cytoplasmic, calcineurin dependent 1)
- Nr4a2 (nuclear receptor subfamily 4, group A, member 2)
- Parg (poly (ADP-ribose) glycohydrolase)
- Phf14 (PHD finger protein 14)
- Ppp4r2 (protein phosphatase 4, regulatory subunit 2)
- Pramel13 (PRAME like 13)
- Prmt5 (protein arginine N-methyltransferase 5)
- Rad50 (RAD50 double strand break repair protein)
- Rad51ap1 (RAD51 associated protein 1)
- Rad54l2 (RAD54 like 2 (S. cerevisiae))
- Rasl2-9 (RAS-like, family 2, locus 9)
- Rcor2 (REST corepressor 2)
- Rest (RE1-silencing transcription factor)
- Runx1 (runt related transcription factor 1)
- Setd1a (SET domain containing 1A)
- Snw1 (SNW domain containing 1)
- Stat1 (signal transducer and activator of transcription 1)
- Taf1 (TATA-box binding protein associated factor 1)
- Taf4 (TATA-box binding protein associated factor 4)
- Taf5 (TATA-box binding protein associated factor 5)
- Trps1 (transcriptional repressor GATA binding 1)
- Zeb2 (zinc finger E-box binding homeobox 2)
- Zfp385a (zinc finger protein 385A)
- Zfp618 (zinc finger protein 618)
- Zmynd8 (zinc finger, MYND-type containing 8)

Genes annotated directly: is active in, IEA; ISO (18):
- Prkdc (protein kinase, DNA activated, catalytic polypeptide)
- Zfp800 (zinc finger protein 800)
- Tle3 (transducin-like enhancer of split 3)
- Smad1 (SMAD family member 1)
- Mlxipl (MLX interacting protein-like)
- Irf3 (interferon regulatory factor 3)
- Vdr (vitamin D (1,25-dihydroxyvitamin D3) receptor)
- Zfp523 (zinc finger protein 523)
- Irf7 (interferon regulatory factor 7)
- Irf2 (interferon regulatory factor 2)
- Pdx1 (pancreatic and duodenal homeobox 1)
- Srsf1 (serine and arginine-rich splicing factor 1)
- Suv39h1 (suppressor of variegation 3-9 1)
- Jak2 (Janus kinase 2)
- Morc3 (microrchidia 3)
- Nfkb1 (nuclear factor of kappa light polypeptide gene enhancer in B cells 1, p105)
- Aurkb (aurora kinase B)
- Arx (aristaless related homeobox)

Genes annotated directly: located in, ISO; IEA (17):
- Klf4 (Kruppel-like transcription factor 4 (gut))
- Macroh2a2 (macroH2A.2 histone)
- Calm2 (calmodulin 2)
- Calm3 (calmodulin 3)
- Hes1 (hes family bHLH transcription factor 1)
- Csnk2a1 (casein kinase 2, alpha 1 polypeptide)
- Kat2b (K(lysine) acetyltransferase 2B)
- Med1 (mediator complex subunit 1)
- Pou1f1 (POU domain, class 1, transcription factor 1)
- Mecp2 (methyl CpG binding protein 2)
- Sox10 (SRY (sex determining region Y)-box 10)
- Hnf1a (HNF1 homeobox A)
- Enc1 (ectodermal-neural cortex 1)
- Pitx3 (paired-like homeodomain transcription factor 3)
- Mtbp (MDM2 binding protein)
- Macroh2a1 (macroH2A.1 histone)
- Calm1 (calmodulin 1)

Genes annotated directly: located in, IEA; ISO (83):
Aptx, Arrb1, Atf2, Bptf, Camta2, Ccnd2, Cdk4, Cenps, Chaf1b, Chmp2a, Chmp7, Cops5, Ddx23, Dffb, Dvl3, Ebf4, Egr1, Ezh2, Faap100, Faap24, Fanca, Fance, Fancg, Fancl, Fancm,
Fank1, Foxh1, Gabpa, Gata3, H1f0, H1f3, H1f5, Hand2, Hat1, Hif1a, Hif3a, Hsf4, Htra2, Ipo4, Irf1, Ist1, Klf2, Kmt2e, Ldb1, Lemd2, Max, Mcm2, Nacc2, Nedd4, Nr1d1,
Nr1h3, Nrip1, Park7, Pcgf2, Phox2a, Phox2b, Pink1, Ppp4c, Ppp4r3b, Rad51, Ran, Rarg, Rbbp4, Rcc1, Relb, Rpa2, Sdr16c5, Sfpq, Slx4, Smad2, Smad3, Smad4, Smcr8, Snai2, Sox18,
Tal1, Thap7, Timeless, Usf1, Usp3, Wbp2, Xrcc1, Zfx

Genes annotated directly: located in, ISS; IEA; ISO (22):
Ccar2, Wdr82, Fer, Tgm2, Fam120a, Npm2, Tipin, Bud31, Smc3, Pcna, Upf1, Hnrnpl, Fbh1, Srpk1, Ilk, Ahctf1, Loxl2, Hpf1, Vrk1, Orc5, Spin4, Orc3

Genes annotated directly: is active in, IBA | located in, IEA; ISO (7):
- Cbx8 (chromobox 8)
- Chaf1a
- Dffa (DNA fragmentation factor, alpha subunit)
- Fam47e (family with sequence similarity 47, member E)
- Men1 (multiple endocrine neoplasia 1)
- Tcf4 (transcription factor 4)
- Trp63 (transformation related protein 63)

Genes annotated directly: is active in, ISS; IEA; ISO (10):
Ints8, Hltf, Tasor2, Msl2, Ctps1, Mphosph8, Ints6, Armc5, Ppp2ca, Fignl1

Genes annotated directly: located in, ISS; ISO (12):
- Zfp827 (zinc finger protein 827)
- Ddx11 (DEAD/H box helicase 11)
- Cops9 (COP9 signalosome subunit 9)
- Hlcs (holocarboxylase synthetase (biotin- [propriony-Coenzyme A-carboxylase (ATP-hydrolysing)] ligase))
- L3mbtl1 (L3MBTL1 histone methyl-lysine binding protein)
- Slf2 (SMC5-SMC6 complex localization factor 2)
- Pogz (pogo transposable element with ZNF domain)
- Suv39h2 (suppressor of variegation 3-9 2)
- Srpk2 (serine/arginine-rich protein specific kinase 2)
- Hnrnpk (heterogeneous nuclear ribonucleoprotein K)
- Pola1 (polymerase (DNA directed), alpha 1)
- Ankrd17 (ankyrin repeat domain 17)

Genes annotated directly: is active in, ISO (6):
- Kmt5a (lysine methyltransferase 5A)
- Kdm1b (lysine (K)-specific demethylase 1B)
- Rhno1 (RAD9-HUS1-RAD1 interacting nuclear orphan 1)
- Hdac4 (histone deacetylase 4)
- Ark2n (arkadia (RNF111) N-terminal like PKA signaling regulator 2N)
- H3c1 (H3 clustered histone 1)

Genes annotated directly: is active in, ISS; ISO (4):
Tnrc18, Setdb1, Pphln1, Ppp2r1a

Genes annotated directly: is active in, IBA | located in, ISS; IEA; ISO (4):
- Ar (androgen receptor)
- Esco2 (establishment of sister chromatid cohesion N-acetyltransferase 2)
- Esco1 (establishment of sister chromatid cohesion N-acetyltransferase 1)
- Dscc1 (DNA replication and sister chromatid cohesion 1)

Complexes and other annotated entities (40):
- Brain-specific SWI/SNF ATP-dependent chromatin remodeling complex, ARID1A-SMARCA2 variant: located in, NAS PMID:12192000
- Brain-specific SWI/SNF ATP-dependent chromatin remodeling complex, ARID1A-SMARCA4 variant: located in, NAS PMID:12192000
- Brain-specific SWI/SNF ATP-dependent chromatin remodeling complex, ARID1B-SMARCA2 variant: located in, NAS PMID:12192000
- Brain-specific SWI/SNF ATP-dependent chromatin remodeling complex, ARID1B-SMARCA4 variant: located in, NAS PMID:12192000
- Embryonic stem cell-specific SWI/SNF ATP-dependent chromatin remodeling complex: located in, NAS PMID:12192000
- GBAF (SWI/SNF) ATP-dependent chromatin remodeling complex, ACTL6A-BICRA-SMARCA2 variant: located in, NAS PMID:29374058
- GBAF (SWI/SNF) ATP-dependent chromatin remodeling complex, ACTL6A-BICRA-SMARCA4 variant: located in, NAS PMID:29374058
- GBAF (SWI/SNF) ATP-dependent chromatin remodeling complex, ACTL6A-BICRAL-SMARCA2 variant: located in, NAS PMID:29374058
- GBAF (SWI/SNF) ATP-dependent chromatin remodeling complex, ACTL6A-BICRAL-SMARCA4 variant: located in, NAS PMID:29374058
- GBAF (SWI/SNF) ATP-dependent chromatin remodeling complex, ACTL6B-BICRA-SMARCA2 variant: located in, NAS PMID:29374058
- GBAF (SWI/SNF) ATP-dependent chromatin remodeling complex, ACTL6B-BICRA-SMARCA4 variant: located in, NAS PMID:29374058
- GBAF (SWI/SNF) ATP-dependent chromatin remodeling complex, ACTL6B-BICRAL-SMARCA2 variant: located in, NAS PMID:29374058
- GBAF (SWI/SNF) ATP-dependent chromatin remodeling complex, ACTL6B-BICRAL-SMARCA4 variant: located in, NAS PMID:29374058
- Muscle cell-specific SWI/SNF ATP-dependent chromatin remodeling complex, ACTL6A-ARID1A-SMARCA2 variant: located in, NAS PMID:12192000
- Muscle cell-specific SWI/SNF ATP-dependent chromatin remodeling complex, ACTL6A-ARID1A-SMARCA4 variant: located in, NAS PMID:12192000
- Muscle cell-specific SWI/SNF ATP-dependent chromatin remodeling complex, ACTL6A-ARID1B-SMARCA2 variant: located in, NAS PMID:12192000
- Muscle cell-specific SWI/SNF ATP-dependent chromatin remodeling complex, ACTL6A-ARID1B-SMARCA4 variant: located in, NAS PMID:12192000
- Muscle cell-specific SWI/SNF ATP-dependent chromatin remodeling complex, ACTL6B-ARID1A-SMARCA2 variant: located in, NAS PMID:12192000
- Muscle cell-specific SWI/SNF ATP-dependent chromatin remodeling complex, ACTL6B-ARID1A-SMARCA4 variant: located in, NAS PMID:12192000
- Muscle cell-specific SWI/SNF ATP-dependent chromatin remodeling complex, ACTL6B-ARID1B-SMARCA2 variant: located in, NAS PMID:12192000
- Muscle cell-specific SWI/SNF ATP-dependent chromatin remodeling complex, ACTL6B-ARID1B-SMARCA4 variant: located in, NAS PMID:12192000
- Neural progenitor-specific SWI/SNF ATP-dependent chromatin remodeling complex, ARID1A-SMARCA2 variant: located in, NAS PMID:12192000
- Neural progenitor-specific SWI/SNF ATP-dependent chromatin remodeling complex, ARID1A-SMARCA4 variant: located in, NAS PMID:12192000
- Neural progenitor-specific SWI/SNF ATP-dependent chromatin remodeling complex, ARID1B-SMARCA2 variant: located in, NAS PMID:12192000
- Neural progenitor-specific SWI/SNF ATP-dependent chromatin remodeling complex, ARID1B-SMARCA4 variant: located in, NAS PMID:12192000
- Neuron-specific SWI/SNF ATP-dependent chromatin remodeling complex, ARID1A-SMARCA2 variant: located in, NAS PMID:12192000
- Neuron-specific SWI/SNF ATP-dependent chromatin remodeling complex, ARID1A-SMARCA4 variant: located in, NAS PMID:12192000
- Neuron-specific SWI/SNF ATP-dependent chromatin remodeling complex, ARID1B-SMARCA2 variant: located in, NAS PMID:12192000
- Neuron-specific SWI/SNF ATP-dependent chromatin remodeling complex, ARID1B-SMARCA4 variant: located in, NAS PMID:12192000
- Polybromo-associated SWI/SNF ATP-dependent chromatin remodeling complex, ACTL6A variant: located in, NAS PMID:12192000
- Polybromo-associated SWI/SNF ATP-dependent chromatin remodeling complex, ACTL6B variant: located in, NAS PMID:12192000
- Shieldin complex: located in, NAS PMID:29656893
- SWI/SNF ATP-dependent chromatin remodeling complex, ACTL6A-ARID1A-SMARCA2 variant: located in, NAS PMID:12192000
- SWI/SNF ATP-dependent chromatin remodeling complex, ACTL6A-ARID1A-SMARCA4 variant: located in, NAS PMID:12192000
- SWI/SNF ATP-dependent chromatin remodeling complex, ACTL6A-ARID1B-SMARCA2 variant: located in, NAS PMID:12192000
- SWI/SNF ATP-dependent chromatin remodeling complex, ACTL6A-ARID1B-SMARCA4 variant: located in, NAS PMID:12192000
- SWI/SNF ATP-dependent chromatin remodeling complex, ACTL6B-ARID1A-SMARCA2 variant: located in, NAS PMID:12192000
- SWI/SNF ATP-dependent chromatin remodeling complex, ACTL6B-ARID1A-SMARCA4 variant: located in, NAS PMID:12192000
- SWI/SNF ATP-dependent chromatin remodeling complex, ACTL6B-ARID1B-SMARCA2 variant: located in, NAS PMID:12192000
- SWI/SNF ATP-dependent chromatin remodeling complex, ACTL6B-ARID1B-SMARCA4 variant: located in, NAS PMID:12192000

Further genes annotated to more specific terms (289):
A1cf, Actbl2, Acte1, Actg1, Actr5, Actr6, Actr8, Aff4, Aldoa, Alkbh1, Anapc7, Ankrd2, Anp32e, Arid1b, Arid4a, Arid4b, Asb7, Ash2l, Atrx, Atxn7, Atxn7l3, Bacc1, Baz1a, Baz2a, Bcas3,
Bcl11a, Bcl11b, Bend3, Bmi1, Brd1, Brd8, Brd8dc, Brms1, Brms1l, Brpf1, Brpf3, Cbx2, Cbx5, Cdk2ap2, Cdkn2a, Cdkn2b, Cecr2, Cenpa, Cenpb, Cenpc1, Cfdp1, Chrac1, Clock, Cnot12, Cpsf6,
Ctnnb1, Ctr9, Daxx, Ddx21, Ddx6, Dek, Dhx9, Dmap1, Dnmt1, Dnmt3a, Dnmt3b, Dnmt3l, Dr1, Eed, Ell, Eny2, Ep400, Epc1, Epc2, Ercc6, Exosc10, Exosc3, Exosc4, Exosc5, Ezh1,
Flywch1, Foxc1, G2e3, Gatad2a, Gatad2b, Gm61616, Gm61617, Gm7324, Gon4l, H1f10, H1f2, H1f4, H1f6, H1f8, H1f9, H2ab1, H2ab2, H2ab3, H2ac1, H2ac10, H2ac11, H2ac12, H2ac13, H2ac15, H2ac20,
H2ac21, H2ac22, H2ac23, H2ac24, H2ac25, H2ac4, H2ac6, H2ac7, H2ac8, H2aj, H2al1a, H2al1b, H2al1e, H2al1j, H2al1k, H2al1m, H2al1n, H2al1o, H2al2a, H2ap, H2az1, H2az2, H2bc1, H2bc12, H2bc14,
H2bc18, H2bc21, H2bc22, H2bc26, H2bc27, H2bc3, H2bc9, H2bl1, H2bw2, H3c13, H3f3c, H3f4, H4c1, Hcfc1, Hells, Hmgxb4, Hp1bp3, Hsf1, Ice1, Ice2, Igfbp3, Ikzf1, Incenp, Ing1, Ing2,
Ing3, Ing4, Ing5, Ino80, Ino80b, Ino80c, Ino80d, Ino80e, Irf4, Jade1, Jade2, Jade3, Kansl1, Kansl1l, Kansl2, Kansl3, Kat14, Kat8, Kmt5c, Lrwd1, Luzp1, Map3k7, Mbip, Mbtd1, Mcrs1,
Meaf6, Mms22l, Morc2a, Morc2b, Morf4l1, Morf4l2, Mrgbp, Msl1, Msl3, Msl3l2, Mta1, Mta2, Mta3, Mybbp1a, Myo1c, Ncapd3, Nfrkb, Noc2l, Nop53, Nsmf, Nufip1, Ogt, Padi2, Pelp1, Phc1,
Phc2, Phf12, Phf20, Phf20l1, Pole4, Polr2a, Pou4f2, Prdx1, Prm1, Psip1, Rbbp7, Rbmx, Rbmxl1, Ring1, Rnf2, Rnf20, Rnf40, Rrp1b, Rrp8, Ruvbl1, Ruvbl2, Sall1, Sall4, Sap130, Sap30,
Sap30l, Sf3b3, Sf3b5, Sfr1, Sgf29, Shprh, Sinhcaf, Sirt2, Skic3, Skic8, Slf1, Snai1, Sphk2, Srcap, Srsf2, Ss18l1, Ssrp1, Suds3, Sumo1, Supt16, Supt20, Supt3, Supt7l, Suz12, Swi5,
Tada1, Tada2a, Tada2b, Tada3, Taf10, Taf12, Taf2, Taf5l, Taf6, Taf6l, Taf7, Taf9, Taf9b, Tasor, Tcf23, Tcp1, Tet1, Tfpt, Tnp1, Tnp2, Tonsl, Top2b, Trnp1, Trrap, Uba1,
Uchl5, Uhrf2, Usp22, Vps72, Wdr5, Wdr76, Yeats2, Yeats4, Zc3h8, Zfp512, Zfp512b, Zfp57, Znhit1, Zzz3
